# Cell line expression cluster 33: Sarcoma - Muscle contraction

Organism: Homo sapiens
Source: Human Protein Atlas

Genes (159):
ABAT, AC132217.2, ACTC1, ACTN2, ACVR2A, ADGRA3, AGTR2, AHDC1, ALPK3, ANP32D, ARHGEF25, ARHGEF40, ARMCX1, ARMCX5, ASB5, ATP1A2, ATP2A1, C10orf71, C1orf105, C1QTNF2, C8orf34, CA3, CASQ2, CAV3, CCDC54,
CDH15, CDON, CECR2, CHRNA1, CHRNB1, CHRND, CHRNG, CLCN5, CPA5, CSN2, CXorf49, CYP4A22, DBX1, DES, DMPK, DMRTA2, DNAH17, DUSP13B, EDNRA, ENO3, ENOX1, ENSG00000251569, ENSG00000285471, ERVW-1, FBXO10,
FGF8, FITM1, FNDC5, FOXD4L3, FRMPD1, GADL1, GOLGA6A, GOLGA6C, GOLGA6D, HEYL, HMCN2, HRC, IFFO1, IGDCC4, IL1RAPL2, INS-IGF2, IP6K3, JAM3, KLHL29, KLHL30, KLHL40, KLHL41, LMOD3, LOC127898563, LRRC17,
LRRC30, LRRTM3, LZTS2, MAFA, MAGEL2, MAMSTR, MAN1C1, MAP3K7CL, MEGF10, MLIP, MMP23B, MSTN, MUSK, MUSTN1, MYBPHL, MYF5, MYH3, MYH7, MYL1, MYL11, MYL6B, MYMK, MYOD1, MYOG, MYOZ2,
NES, NKAIN4, NOS1, NTN5, NUDT14, OTOG, PCDH7, PDLIM3, PITX3, PKNOX2, PNMA8A, POPDC1, POPDC3, PRDM12, PRR32, RAPSN, RGMA, RTN2, RYR1, RYR3, SBK2, SCN4A, SCN5A, SEMA6B, SGCA,
SIX2, SKP2, SLC38A4, SLF2, SMTNL1, SMYD1, SORCS1, SOX8, SPSB4, STAC3, STATH, SYNPO2L, TBX15, TCF7L1, TGFBR1, TMEM233, TNNC2, TNNI1, TNNT1, TNNT2, TRIM45, TRIM72, TSPAN9, TTN, UGT3A1,
UNC45B, VASH2, VMO1, WSCD1, XIRP1, XIRP2, XRN1, ZNF556, ZNF668
